Phenotype: abnormal retinal rod cell
Species: Xenopus tropicalis
Database: Xenbase phenotype annotations
Description: Abnormality of retinal rod cell.
Identifier: XPO:0101219
Synonyms: abnormality of retinal rod cell

Genes whose perturbation gives this phenotype (1):
- mtnr1a (melatonin receptor 1A): CRISPR PMID:32792587
